Compound: UNII-37IS6K16XE
Species: Homo sapiens
Database: DSigDB
Evidence: ChEMBL activity

Targets (1):
- NR1H4 (nuclear receptor subfamily 1 group H member 4)
